Organism: Homo sapiens
Source: miEAA, miRPathDB GO Biological process mature

microRNAs (1):
- hsa-miR-125b-5p

microRNA set: branching involved in salivary gland morphogenesis
